# hereditary nonpolyposis colorectal cancer type 6

Organism: Rattus norvegicus
Source: Rat Genome Database disease ontology annotations
Evidence codes: ISO sequence orthology

A Lynch syndrome that has material basis in heterozygous mutation in the TGFBR2 gene on chromosome 3p22.

Genes annotated directly (1):
- Tgfbr2 (transforming growth factor, beta receptor 2): ISO from CTD; ISO from OMIM; ISO from ClinVar PMID:12202987

Identifier: DOID:0070273
Synonyms: hereditary nonpolyposis colon cancer type 6; HNPCC6
Parent terms: is a Lynch syndrome
